Compound: PP1
Species: Homo sapiens
Database: DSigDB
Evidence: kinase inhibitor profiling, MRC panel

Targets (12):
- BRSK2 (BR serine/threonine kinase 2): 2.0% of control activity at 10.00uM
- BTK (Bruton tyrosine kinase): 12.0% of control activity at 0.10uM; 3.0% of control activity at 1.00uM
- CSK (C-terminal Src kinase): 4.0% of control activity at 10.00uM
- CSNK1D (casein kinase 1 delta): 4.0% of control activity at 10.00uM
- EPHA2 (EPH receptor A2): 11.0% of control activity at 1.00uM
- EPHB3 (EPH receptor B3): 6.0% of control activity at 1.00uM
- LCK (LCK proto-oncogene, Src family tyrosine kinase): 6.0% of control activity at 1.00uM; 2.0% of control activity at 10.00uM
- MAPK11 (mitogen-activated protein kinase 11): 10.0% of control activity at 10.00uM
- MAPK14 (mitogen-activated protein kinase 14): 11.0% of control activity at 10.00uM
- RPS6KB1 (ribosomal protein S6 kinase B1): 15.0% of control activity at 10.00uM
- SRC (SRC proto-oncogene, non-receptor tyrosine kinase): 4.0% of control activity at 1.00uM; 0.0% of control activity at 10.00uM
- YES1 (YES proto-oncogene 1, Src family tyrosine kinase): 10.0% of control activity at 0.10uM; 1.0% of control activity at 1.00uM
